excretory duct
Caenorhabditis elegans, WormBase anatomy annotations

The extracellular sinus formed by the excretory duct  and pore cells.

Identifier: WBbt:0005777
Parent terms: is a extracellular component; part of excretory duct cell

Genes expressed here (35):
- aff-1 (Cell fusion protein aff-1): WBPaper00054432 | enriched, WBPaper00061340
- bli-5 (Kunitz-type protein bli-5): WBPaper00027125
- C06G1.1 (Lipid-binding serum glycoprotein C-terminal domain-containing protein): WBPaper00045871 | enriched, WBPaper00061340
- cgt-1 (Ceramide glucosyltransferase 1): WBPaper00032934
- cki-1 (Cyclin-dependent kinase inhibitor 1): WBPaper00029059
- daf-6 (SSD domain-containing protein): WBPaper00025237
- dex-1 (Dendrite extension defective protein 1): WBPaper00055692
- dpy-31 (Zinc metalloproteinase dpy-31): WBPaper00035910
- F25H8.21 (ncRNA): WBPaper00053777
- F44A2.3 (Lipid-binding serum glycoprotein C-terminal domain-containing protein): WBPaper00030985
- fasn-1 (Fatty acid synthase): WBPaper00060047
- gck-3 (Germinal center kinase 3): WBPaper00030813
- grd-2 (Ground-like domain-containing protein): WBPaper00028754
- grd-6 (Ground-like domain-containing protein): WBPaper00028754
- grl-19 (Ground-like domain-containing protein): WBPaper00028754
- let-23 (Receptor tyrosine-protein kinase let-23;receptor protein-tyrosine kinase): WBPaper00039902 | enriched, WBPaper00061340
- lin-12 (lin-12/Notch intracellular domain): WBPaper00002277
- lin-48 (Transcription factor ovo-like homolog lin-48): WBPaper00004826
- lpr-1 (Lipocalin domain-containing protein;Lipocln_cytosolic_FA-bd_dom domain-containing protein): WBPaper00032973 | enriched, WBPaper00061340
- lpr-3 (Lipocalin domain-containing protein): WBPaper00052963 | enriched, WBPaper00061340
- myrf-1 (Myelin regulatory factor homolog 1, N-terminal): WBPaper00040293
- nas-37 (Zinc metalloproteinase nas-37): WBPaper00024579
- nhr-58 (Nuclear receptor domain-containing protein): WBPaper00029055
- npr-1 (Neuropeptide receptor npr-1): uncertain, WBPaper00005512
- phy-4 (Fe2OG dioxygenase domain-containing protein): WBPaper00031524
- pod-2 (acetyl-CoA carboxylase;biotin carboxylase): WBPaper00060047
- ptc-3 (Protein patched homolog 3): WBPaper00037993
- ptr-4 (SSD domain-containing protein): WBPaper00062109 | enriched, WBPaper00061340
- qua-1 (Protein qua-1): WBPaper00027129
- sid-2 (Systemic RNA interference defective protein 2): WBPaper00030758
- snt-1 (C2 domain-containing protein;Synaptotagmin-1): uncertain, WBPaper00029143
- spsb-1 (B30.2/SPRY domain-containing protein;SPRY domain-containing SOCS box protein 1;SPRY domain-containing SOCS box protein 4): WBPaper00044287
- srv-1 (Serpentine receptor class V-1): WBPaper00053510
- ten-1 (EGF-like domain-containing protein;Teneurin-1;Tox-GHH domain-containing protein): WBPaper00025239
- wrt-10 (WaRThog (hedgehog-like family)): WBPaper00028754 | enriched, WBPaper00061340

Genes expressed here: enriched, WBPaper00061340 (293):
T26H5.14 F55C9.14 lpr-4 oac-46 Y22D7AL.6 grl-2 clec-1 fbxb-93 Y65A5A.1 W03F9.11 unc-130 H03E18.1 fbxb-56 C07E3.10 T04G9.4 glna-1 skpo-3 C06E7.4 ptr-15 ncx-2 spia-1 T06E4.5 pho-13 col-113 C56G2.4
R102.11 grl-12 ifa-4 col-42 Y50E8A.1 R09A8.5 F46C3.6 nlp-1 Y42H9AR.2 Y38A10A.2 T25B9.12 rdy-2 nta-1 lips-10 metl-13 col-97 adt-2 unc-6 mnr-1 pho-8 math-1 col-98 R05D3.9 mltn-9 vab-10
fbxo-11.2 W04H10.6 clc-5 C04A11.5 T01D3.3 col-149 ctg-1 col-75 pdi-2 cyp-23A1 idh-1 F12E12.12 scav-2 Y55B1BL.1 Y54F10AM.6 fmo-4 C15C6.1 C34B2.11 oma-2 K07D4.6 acs-20 fbxb-95 F59F5.7 idpp-3 K09B3.1
dre-1 K02G10.5 ztf-30 C01H6.8 K01A6.7 Y32G9B.1 hsp-43 mltn-13 gldi-7 T19C3.2 srsx-14 nex-3 Y75B8A.23 T16G1.2 W06A11.1 lin-24 inx-13 T25B2.1 slc-9B.1 Y41G9A.5 Y47D9A.1 EGAP9.4 lipl-6 T08B1.4 pqn-35
rga-2 spi-1 lpr-6 egg-6 irld-13 dpy-13 spp-13 C18C4.7 col-153 F49C12.6 lgc-27 bigr-1 Y67D8C.9 lin-26 F55F8.8 Y18H1A.9 gtnt-48 fbxb-16 cnc-9 Y42G9A.2 C34B2.9 ZK829.9 R03H10.2 F36D3.5 R04B3.1
lpr-5 best-13 unc-23 C01B10.11 gpa-9 glct-6 F54D12.9 C29E4.15 exc-12 bus-10 C13A2.7 srab-14 lir-1 D2023.3 ncr-1 fbxb-101 ttll-15 F28H7.8 M03E7.2 tbb-2 gmap-2 hpo-36 T01C8.2 C01C10.2 arrd-23
F21G4.1 fbxb-92 hhat-1 C06C3.12 bus-18 F30A10.12 dyf-4 C06E1.7 M88.3 F32D8.7 ncx-1 K03A11.5 ttx-1 fcmt-1 R04B3.3 K08C9.6 nsy-4 spp-24 dhs-2 cyp-33E2 lin-1 twf-2 nas-3 ilys-5 clc-6
C06C3.9 ptrg-1 sydn-1 zipt-13 dbd-6 T28F4.3 rhgf-2 F59B10.5 B0228.1 bus-24 sri-57 irx-1 Y22D7AL.15 col-141 C04E12.5 sri-17 Y41G9A.10 sul-3 mlt-8 bath-26 B0403.5 M03F4.6 nhr-23 abcx-1 nssp-91
ceh-37 dbd-7 abch-1 srd-49 F56H11.2 T04C12.11 ctdh-1 mig-39 srt-18 Y23H5B.3 F20G2.3 oac-40 che-14 ceh-30 R07A4.4 srb-15 rom-2 F01G10.9 cpt-6 spex-2 K07C11.7 F46H5.3 sym-2 T14B4.5 M110.8
exc-1 tyra-2 F32B4.8 M60.6 clc-7 degt-1 dep-1 Y113G7B.27 F40H3.3 cutl-18 fbxb-96 Y105E8B.9 F38H4.3 F33A8.7 abu-12 R10H1.1 Y57G11C.31 cutl-3 C06E1.11 zfh-2 sago-1 C10B5.3 aqp-2 Y58A7A.2 prdx-2
sym-1 spp-19 C49H3.16 T23F6.5 nspc-7 col-118 atf-8 K09C8.8 zipt-2.2 cfh-1 col-14 ZK563.2 clc-8 paqr-3 C15F1.2 pph-1 T07F12.1 Y53F4B.27 K02B12.6 F32A5.4 inx-12 mam-4 ncam-1 F56B3.2 smex-1
C08F11.1 T20B6.2 let-4 gap-2 C01B10.9 acs-3 chpf-2 fkb-7 F29G9.7 D2092.8 oac-29 cuti-1 hhat-2 F47H4.2 K01A6.6 lips-9 fezf-1 Y57G11C.28
